Hermansky-Pudlak syndrome 11
Mus musculus, Alliance of Genome Resources disease annotations

A Hermansky-Pudlak syndrome characterized by mild oculocutaneous albinism in association with a moderate bleeding diathesis that has material basis in homozygous mutation in the BLOC1S5 gene on chromosome 6p24.

Identifier: DOID:0061301
Synonyms: HPS11
Parent terms: is a Hermansky-Pudlak syndrome
Evidence codes: IEA electronic annotation

Associated genes (1):
- Bloc1s5 (biogenesis of lysosomal organelles complex-1, subunit 5, muted): implicated via orthology, IEA based on BLOC1S5 (Hsa)
